microRNA set: fructosamine metabolic process (GO:0030389)
Species: Homo sapiens
Database: miEAA, GO Annotations indirect mature

microRNAs (66):
hsa-miR-6515-5p hsa-miR-6717-5p hsa-miR-4525 hsa-miR-4723-5p hsa-miR-211-3p hsa-miR-1908-5p hsa-miR-335-5p hsa-miR-1909-3p hsa-miR-1207-5p hsa-miR-149-3p hsa-miR-8089 hsa-miR-6722-3p hsa-miR-542-5p hsa-miR-7109-5p hsa-miR-6794-5p hsa-miR-4271 hsa-miR-139-3p hsa-miR-625-5p hsa-miR-7111-5p hsa-miR-7704 hsa-miR-4802-5p hsa-miR-6780b-5p hsa-miR-3191-3p hsa-miR-6885-5p hsa-miR-5196-5p
hsa-miR-92b-5p hsa-miR-6798-5p hsa-miR-6875-5p hsa-miR-30c-2-3p hsa-miR-766-5p hsa-miR-4716-3p hsa-miR-6797-5p hsa-miR-6894-5p hsa-miR-765 hsa-miR-7845-5p hsa-miR-6783-5p hsa-miR-6788-5p hsa-miR-6870-5p hsa-miR-184 hsa-miR-4747-5p hsa-miR-6731-5p hsa-miR-8085 hsa-miR-6795-5p hsa-miR-4534 hsa-miR-7154-3p hsa-miR-4725-3p hsa-miR-30c-1-3p hsa-miR-6871-5p hsa-miR-4763-3p hsa-miR-5698
hsa-miR-5010-5p hsa-miR-4665-5p hsa-miR-8082 hsa-miR-3179 hsa-miR-4787-5p hsa-miR-3126-5p hsa-miR-328-5p hsa-miR-1275 hsa-miR-3202 hsa-miR-483-5p hsa-miR-5091 hsa-miR-6878-5p hsa-miR-1249-5p hsa-miR-6887-5p hsa-miR-4450 hsa-miR-509-3p
